# SFRP2

Organism: Homo sapiens
Source: Harmonizome dataset Pathway Commons Protein-Protein Interactions
Set type: interacting protein
Association: protein-protein associations from low-throughput or high-throughput protein-protein interaction data
Measurement: association by data aggregation

secreted frizzled-related protein 2. This gene encodes a member of the SFRP family that contains a cysteine-rich domain homologous to the putative Wnt-binding site of Frizzled proteins. SFRPs act as soluble modulators of Wnt signaling. Methylation of this gene is a potential marker for the presence of colorectal cancer. [provided by RefSeq, Jul 2008] (NCBI Entrez Gene Database, 6423)

Genes (22):
FN1 ITGA5 PAX2 WNT1 WNT10A WNT10B WNT11 WNT16 WNT2 WNT2B WNT3 WNT3A WNT4 WNT5A WNT5B WNT6 WNT7A WNT7B WNT8A WNT8B WNT9A WNT9B

Link: http://www.ncbi.nlm.nih.gov/gene/6423
